PD081119
Homo sapiens, Probes & Drugs

Targets (4):
- MC1R (melanocortin 1 receptor): cellular pActivity 5.89
- MC3R (melanocortin 3 receptor): cellular pActivity 5.92
- MC5R (melanocortin 5 receptor): cellular pActivity 6.0
- MC4R (melanocortin 4 receptor): cellular pActivity 7.68
